Organism: Homo sapiens
Source: miEAA, GO Annotations indirect mature

microRNAs (176):
hsa-let-7a-2-3p, hsa-let-7b-5p, hsa-let-7g-3p, hsa-miR-103a-3p, hsa-miR-107, hsa-miR-1229-3p, hsa-miR-1273h-5p, hsa-miR-1277-5p, hsa-miR-1278, hsa-miR-1295b-3p, hsa-miR-132-3p, hsa-miR-155-5p, hsa-miR-15a-5p, hsa-miR-15b-5p, hsa-miR-16-5p, hsa-miR-183-5p, hsa-miR-186-3p, hsa-miR-18a-3p, hsa-miR-1910-3p, hsa-miR-1913, hsa-miR-192-3p, hsa-miR-193b-3p, hsa-miR-195-5p, hsa-miR-205-5p, hsa-miR-2053,
hsa-miR-20a-5p, hsa-miR-212-3p, hsa-miR-217-5p, hsa-miR-218-5p, hsa-miR-221-3p, hsa-miR-23b-3p, hsa-miR-24-3p, hsa-miR-2467-3p, hsa-miR-25-3p, hsa-miR-301a-5p, hsa-miR-301b-5p, hsa-miR-302a-3p, hsa-miR-30b-3p, hsa-miR-30c-1-3p, hsa-miR-30c-2-3p, hsa-miR-31-5p, hsa-miR-3122, hsa-miR-3145-5p, hsa-miR-3159, hsa-miR-3160-3p, hsa-miR-3161, hsa-miR-3163, hsa-miR-3189-5p, hsa-miR-3192-5p, hsa-miR-32-5p,
hsa-miR-320b, hsa-miR-324-3p, hsa-miR-3612, hsa-miR-3617-5p, hsa-miR-363-3p, hsa-miR-3664-5p, hsa-miR-367-3p, hsa-miR-3689a-3p, hsa-miR-3689b-3p, hsa-miR-3689c, hsa-miR-374b-5p, hsa-miR-377-5p, hsa-miR-3910, hsa-miR-3913-5p, hsa-miR-410-3p, hsa-miR-424-5p, hsa-miR-4256, hsa-miR-4257, hsa-miR-4293, hsa-miR-4310, hsa-miR-4325, hsa-miR-4418, hsa-miR-4468, hsa-miR-4477a, hsa-miR-448,
hsa-miR-4487, hsa-miR-450a-1-3p, hsa-miR-4517, hsa-miR-455-3p, hsa-miR-4649-5p, hsa-miR-4670-3p, hsa-miR-4686, hsa-miR-4709-5p, hsa-miR-4714-5p, hsa-miR-4747-3p, hsa-miR-4750-3p, hsa-miR-4758-3p, hsa-miR-484, hsa-miR-488-5p, hsa-miR-495-3p, hsa-miR-497-5p, hsa-miR-5002-5p, hsa-miR-508-5p, hsa-miR-509-3-5p, hsa-miR-509-5p, hsa-miR-514a-5p, hsa-miR-541-3p, hsa-miR-548a-5p, hsa-miR-548aa, hsa-miR-548ab,
hsa-miR-548ad-5p, hsa-miR-548ae-5p, hsa-miR-548ak, hsa-miR-548am-5p, hsa-miR-548ap-3p, hsa-miR-548ap-5p, hsa-miR-548aq-5p, hsa-miR-548ar-5p, hsa-miR-548as-3p, hsa-miR-548as-5p, hsa-miR-548at-3p, hsa-miR-548au-5p, hsa-miR-548ay-3p, hsa-miR-548ay-5p, hsa-miR-548az-5p, hsa-miR-548b-3p, hsa-miR-548b-5p, hsa-miR-548bb-5p, hsa-miR-548c-5p, hsa-miR-548d-5p, hsa-miR-548h-5p, hsa-miR-548i, hsa-miR-548j-5p, hsa-miR-548n, hsa-miR-548o-5p,
hsa-miR-548t-3p, hsa-miR-548t-5p, hsa-miR-548w, hsa-miR-548y, hsa-miR-556-3p, hsa-miR-558, hsa-miR-5583-3p, hsa-miR-5585-5p, hsa-miR-5589-3p, hsa-miR-559, hsa-miR-5683, hsa-miR-5688, hsa-miR-5699-5p, hsa-miR-5700, hsa-miR-590-3p, hsa-miR-599, hsa-miR-6086, hsa-miR-6089, hsa-miR-6134, hsa-miR-636, hsa-miR-641, hsa-miR-6499-3p, hsa-miR-650, hsa-miR-6507-5p, hsa-miR-6511a-5p,
hsa-miR-6512-3p, hsa-miR-6513-5p, hsa-miR-6516-5p, hsa-miR-654-5p, hsa-miR-663a, hsa-miR-6720-5p, hsa-miR-6729-5p, hsa-miR-6731-5p, hsa-miR-6762-5p, hsa-miR-6779-5p, hsa-miR-6780a-5p, hsa-miR-6788-5p, hsa-miR-6807-3p, hsa-miR-6838-5p, hsa-miR-6845-5p, hsa-miR-6849-3p, hsa-miR-6867-5p, hsa-miR-6878-5p, hsa-miR-7157-5p, hsa-miR-766-3p, hsa-miR-7703, hsa-miR-8085, hsa-miR-887-5p, hsa-miR-92a-3p, hsa-miR-92b-3p,
hsa-miR-935

microRNA set: positive regulation of mitochondrial ATP synthesis coupled electron transport (GO:1905448)
